# nuclear transcription factor complex (GO:0044798)

Organism: Caenorhabditis elegans
Source: WormEnrichr library GO Cellular Component GeneRIF Predicted zscore
Set type: genes predicted for the term from their co-expression with genes already linked to it

Genes (200):
pis-1, his-24, tam-1, let-418, F52D10.2, hrpa-1, egl-27, epg-7, tsp-21, F14B4.1, dip-2, dpy-22, pqn-65, mec-8, jmjd-2, EEED8.15, K01A2.3, nova-1, ceh-6, lsy-2, C16H3.3, T23F11.4, pqn-53, epn-1, pha-4,
nra-3, sup-37, rbr-2, hmr-1, ptp-3, miz-1, F09C8.2, mig-2, skr-21, rgs-5, F20C5.6, zfp-1, asd-1, ldb-1, swsn-4, let-60, kal-1, pbrm-1, bed-2, F48F7.6, T09B4.5, nlr-1, tres-1, wts-1, ZK484.3,
dpy-27, chdp-1, nhr-20, ced-11, swan-2, pqn-41, fbxc-40, dgn-1, F31A3.5, gei-4, chd-3, cbp-1, inx-3, let-19, sor-1, ceh-38, K04B12.2, C52B9.8, atf-6, T26C12.3, eya-1, pkn-1, hmg-1.1, sup-26, csk-1,
sto-1, ceh-20, efn-4, R09F10.3, cht-1, let-607, ksr-1, tol-1, htz-1, nsy-1, hmp-1, grk-1, mig-13, wnk-1, T24B8.3, atf-7, mls-2, ztf-6, daf-1, spat-3, bet-2, C56E6.2, ain-2, nhr-46, C33A11.2,
ZK512.1, dlg-1, cls-3, C05D9.7, F52G3.1, ubc-3, unc-84, peli-1, sop-2, daf-19, chd-7, M03D4.4, F33E2.5, baz-2, R04E5.8, F12F6.1, dpy-21, noca-1, ncx-3, lit-1, dpff-1, ceh-86, F54D5.5, sax-3, dsh-1,
mtm-3, mbk-2, hil-3, epc-1, Y49A10A.2, ags-3, lin-66, vab-3, dct-1, K09F5.6, sur-2, mab-20, bath-9, R02D5.1, W03G11.4, C05E11.3, lgl-1, F13C5.2, ddr-2, swsn-1, ZK1053.4, hpk-1, let-526, fox-1, pqn-21,
F57A8.1, zag-1, mnp-1, sdn-1, lin-59, din-1, tcl-2, K10C3.4, igcm-3, F46H5.4, lsy-22, panl-3, hmg-1.2, C06A6.2, lsy-12, cnt-2, cdc-14, hlh-14, afd-1, mig-38, coh-1, vab-1, set-16, F59C12.3, lron-11,
cdc-25.2, alg-2, scpl-3, flcn-1, hst-6, ceh-58, cfz-2, ceh-27, syd-2, cam-1, arrd-4, snx-27, nurf-1, F53B3.5, C09E7.4, fbxc-51, swsn-7, scd-1, cst-1, set-19, cdl-1, ten-1, rho-1, cyd-1, ebax-1
